ICD10:D750
Homo sapiens, DISEASES (Jensen lab), knowledge channel; confidence from 1 to 5

Genes annotated directly (2):
- BPGM (bisphosphoglycerate mutase): confidence 4, UniProtKB-KW
- EPO (erythropoietin): confidence 4, UniProtKB-KW

Genes annotated directly: confidence 5, MedlinePlus | confidence 4, UniProtKB-KW (4):
- EPAS1 (endothelial PAS domain protein 1)
- EPOR (erythropoietin receptor)
- VHL (von Hippel-Lindau tumor suppressor)
- EGLN1 (egl-9 family hypoxia inducible factor 1)
